# familial hyperaldosteronism type II

Organism: Homo sapiens
Source: GenCC gene-disease validity submissions

Genes (1):
- CLCN2 (chloride voltage-gated channel 2): moderate (autosomal dominant, Ambry Genetics); supportive (autosomal dominant, Orphanet) PMID:29403011

Identifier: MONDO:0011576
